cytoplasmic translational termination
Saccharomyces cerevisiae S288C, Gene Ontology annotations

The process resulting in the release of a polypeptide chain from the ribosome in the cytoplasm, usually in response to a termination codon.

Identifier: GO:0002184
Parent terms: is a translational termination; part of cytoplasmic translation
Aspect: biological process
Evidence codes: IBA biological aspect of ancestor; IDA direct assay; ISA sequence alignment

Genes annotated directly (4):
- ANB1 (translation elongation factor eIF-5A): involved in, ISA PMID:19424157
- HYP2 (translation elongation factor eIF-5A): involved in, IDA PMID:19424157; IDA PMID:28392174
- SUP45 (translation termination factor eRF1): involved in, IBA
- YEF3 (translation elongation factor EF-3): involved in, IDA PMID:36948349
